# autosomal recessive congenital ichthyosis 13

Organism: Mus musculus
Source: Alliance of Genome Resources disease annotations
Evidence codes: IEA electronic annotation; TAS traceable author statement

An autosomal recessive congenital ichthyosis that is characterized by abnormal skin scaling over the whole body and that has material basis in  homozygous mutation in the SDR9C7 gene on chromosome 12q13.3.

Associated genes (1):
- Sdr9c7 (4short chain dehydrogenase/reductase family 9C, member 7): implicated, TAS (Sdr9c7<em1Maak>) PMID:31671075 | implicated via orthology, IEA based on SDR9C7 (Hsa)

Identifier: DOID:0080257
Synonyms: ARCI13; SDR9C7-RELATED CONDITION
Parent terms: is a autosomal recessive congenital ichthyosis
